# Cholangitis

Organism: Homo sapiens
Source: Harmonizome dataset DisGeNET Gene-Disease Associations
Set type: disease
Association: gene-disease associations curated from genetic association studies
Measurement: genetic association by data aggregation from genome-wide association and other genetic association studies

A bile duct disease that is an inflammation of the bile duct. (Human Disease Ontology, DOID_9446)

Genes (76):
ABCB11, ABCB4, ADAMTS13, ADIPOQ, AICDA, ALB, ATM, BCL3, BCS1L, BECN1, CA2, CCL2, CDKN1A, CFTR, CIITA, CLDN1, COL1A1, COPS5, CRP, CTNNB1, CXCL2, DDC, EBAG9, EGFR, EGR1,
FUT2, GABPA, GGTLC1, GPT, HGF, HMGB1, IFNG, IL10, IL15, IL17A, IL2, IL21R, IL23A, IL32, IL7, ITCH, ITGB6, KLF5, KRT19, KRT7, LMNA, LOC101060233, LOC102724197, NFE2L2, OPN1MW,
OPN1MW2, ORM2, PDZD2, PLA2G10, PLA2G2A, PLA2G2D, PPARA, PPARG, RFX5, RFXANK, RFXAP, RRAS, S100A6, SLC4A2, SMUG1, SOST, TGFB2, TGFBR2, TIMP1, TLR2, TLR3, TNFSF10, TP53, VIM, VWF,
WDR35

Link: https://www.disgenet.org/browser/0/1/0/C0008311
